Organism: Homo sapiens
Source: DisGeNET, all sources
Class: Neoplastic Process

Score 0.1 to 0.3 (6):
- CDK4 (cyclin dependent kinase 4)
- EGFR (epidermal growth factor receptor)
- ERBB2 (erb-b2 receptor tyrosine kinase 2)
- ESR1 (estrogen receptor 1)
- PGR (progesterone receptor)
- PIK3CA (phosphatidylinositol-4,5-bisphosphate 3-kinase catalytic subunit alpha)

Score below 0.1, mostly text-mined (154):
PIK3CB, PIK3CD, PIK3CG, BRCA1, CYP19A1, EGF, ERBB3, IL6, CD274, PARP1, AR, E2F1, TP53, AKT1, ANXA2, COL11A2, CRP, CTLA4, ERBB4, FASN, GATA3, MYC, MAPK3, TFAP2C, TOP2A,
VEGFA, LIN28A, ANXA7, XIAP, ATF4, CCND1, BID, BRCA2, CA12, CAPN2, CCNE1, CD44, DOCK1, SLC26A3, E2F3, EPHA2, ELF3, FABP7, PTK2B, FANCF, FCGR3A, FGFR2, FGR, FOXO3, GJA1,
GRB2, NR3C1, NRG1, FOXA1, HSP90AA1, IFI27, IGF1, IL2RG, CXCR2, KRT16, KRT19, LGALS3, MET, NR3C2, MMP11, MSN, MYBL2, NOTCH1, NPAS2, NRF1, ROR1, OSM, SERPINE1, PCNA, PFKFB3,
PFKP, PIN1, PLAU, PLK1, MAPK8, EIF2AK2, PSMD9, PTEN, PTPN11, RAF1, RAG2, RARA, KDM5A, S100A1, S100B, SH3GL1, SPARC, STAT3, TGFBI, TOP1, TRIO, UGCG, XBP1, PCGF2, BTG2,
CXCR4, USP9X, TNFSF10, CCNE2, SCAMP1, BCAR1, HDAC9, MTSS1, AKT3, YAP1, TADA3, NCOA2, ZNRD2, DCTN6, MAGED2, KIF2C, IL24, RASSF1, KIF1B, SIRT1, SMUG1, TBK1, HUNK, FOXP3, TMED7,
GPN3, ANO1, RMDN3, LAPTM4B, BMAL2, KMT2C, NECTIN4, SESN2, ADGRF1, NUP43, TICAM2, MIR19B1, MIR20A, MIR200C, MIR205, MIR21, MIR222, MIR30B, EIF2AK4, MIR18B, MIR451A, CCR2, AGAP2-AS1, TMED7-TICAM2, SNHG14,
IRAIN, LINC01638, DM1-AS, H3P23

Disease: HER2-negative breast cancer
UMLS: C4733095
